Organism: Mus musculus
Source: Alliance of Genome Resources disease annotations
Evidence codes: IEA electronic annotation

Associated genes (1):
- Hspb1 (heat shock protein family B (small) member 1): implicated via orthology, IEA based on HSPB1 (Hsa)

Disease: autosomal dominant distal hereditary motor neuronopathy 3
An autosomal dominant distal hereditary motor neuronopathy that has material basis in heterozygous mutation in the gene encoding heat-shock 27-kD protein-1 (HSPB1) on chromosome 7q11.23.
Identifier: DOID:0111207
Synonyms: DHMN2B; distal hereditary motor neuronopathy, Harding type IIB; distal hereditary motor neuronopathy type 2B; distal hereditary motor neuropathy, Harding type IIB; distal hereditary motor neuropathy type 2B; distal hereditary motor neuropathy, type IIB
Parent terms: is a autosomal dominant distal hereditary motor neuronopathy
